# NPHS1

Organism: Homo sapiens
Source: miEAA, miRTarBase mature

microRNAs (12):
- hsa-miR-125a-3p
- hsa-miR-150-5p
- hsa-miR-186-3p
- hsa-miR-378a-5p
- hsa-miR-3934-5p
- hsa-miR-520g-3p
- hsa-miR-520h
- hsa-miR-640
- hsa-miR-6778-3p
- hsa-miR-6790-3p
- hsa-miR-6821-3p
- hsa-miR-764
